# negative regulation of protein localization to chromosome, telomeric region

Organism: Macaca mulatta
Source: Gene Ontology annotations
Aspect: biological process
Evidence codes: IEA electronic annotation

Any process that stops, prevents or reduces the frequency, rate or extent of protein localization to chromosome, telomeric region.

Genes annotated directly (1):
- MACROH2A1 (macroH2A.1 histone): involved in, IEA

Identifier: GO:1904815
Synonyms: down regulation of protein localisation to chromosome, telomeric region; down regulation of protein localization to chromosome, telomeric region; down regulation of protein localization to telomere; down-regulation of protein localisation to chromosome, telomeric region; down-regulation of protein localization to chromosome, telomeric region; down-regulation of protein localization to telomere
Parent terms: is a negative regulation of protein localization; is a regulation of protein localization to chromosome, telomeric region
Regulates: negatively regulates protein localization to chromosome, telomeric region
